urea channel activity
Macaca mulatta, Gene Ontology annotations

Enables the energy-independent facilitated diffusion of urea through a transmembrane aqueous pore or channel.

Identifier: GO:0015265
Parent terms: is a urea transmembrane transporter activity; is a channel activity
Aspect: molecular function
Evidence codes: IEA electronic annotation

Genes annotated directly (2):
- AQP9 (aquaporin 9): enables, IEA
- SLC14A1 (solute carrier family 14 member 1): enables, IEA
